Organism: Xenopus tropicalis
Source: Gene Ontology annotations
Aspect: biological process
Evidence codes: IEA electronic annotation

Genes annotated directly (1):
- nr3c1 (nuclear receptor subfamily 3 group C member 1): acts upstream of or within, IEA

GO term: nuclear receptor-mediated glucocorticoid signaling pathway
A nuclear receptor-mediated signaling pathway initiated by a glucocorticoid binding to an intracellular receptor of the nuclear receptor protein family, and ending with regulation of a downstream cellular process, e.g. transcription.
Identifier: GO:0042921
Synonyms: intracellular glucocorticoid receptor signaling pathway
Parent terms: is a nuclear receptor-mediated corticosteroid signaling pathway
